Lontra canadensis: curated Gene Ontology annotations
Source: UniProt-GOA
Evidence codes: ISS sequence or structural similarity

NADH dehydrogenase (ubiquinone) activity (molecular function, GO:0008137)
- MT-ND4L (NADH-ubiquinone oxidoreductase chain 4L): enables, ISS

mitochondrial inner membrane (cellular component, GO:0005743)
- MT-CYB (Cytochrome b): located in, ISS
- MT-ND4L: located in, ISS

respiratory chain complex I (cellular component, GO:0045271)
- MT-ND4L: part of, ISS
